# negative regulation of interferon-alpha production

Organism: Homo sapiens
Source: Gene Ontology annotations
Aspect: biological process
Evidence codes: IDA direct assay; IMP mutant phenotype; ISS sequence or structural similarity; NAS non-traceable author statement

Any process that stops, prevents, or reduces the frequency, rate, or extent of interferon-alpha production.

Genes annotated directly (5):
- HAVCR2 (hepatitis A virus cellular receptor 2): involved in, IDA PMID:26492563
- IL10 (interleukin 10): involved in, NAS PMID:9637497
- LILRA4 (leukocyte immunoglobulin like receptor A4): involved in, IMP PMID:16735691
- NLRC3 (NLR family CARD domain containing 3): involved in, ISS
- PTPRS (protein tyrosine phosphatase receptor type S): involved in, IMP PMID:26231120

Identifier: GO:0032687
Synonyms: down regulation of interferon-alpha production; down-regulation of interferon-alpha production; downregulation of interferon-alpha production
Parent terms: is a negative regulation of type I interferon production; is a regulation of interferon-alpha production
Regulates: negatively regulates interferon-alpha production
